Organism: Homo sapiens
Source: Harmonizome dataset DisGeNET Gene-Disease Associations
Set type: disease
Association: gene-disease associations curated from genetic association studies
Measurement: genetic association by data aggregation from genome-wide association and other genetic association studies

Genes (128):
GPX4, FKRP, ZNHIT3, VLDLR, TRAPPC14, CRPPA, STX7, DAG1, RTTN, WDR4, RAB3GAP1, MFSD2A, CDK5RAP2, FIG4, POMK, ADGRG1, DCX, LAMA2, ZIC1, WDR73, CTNNA2, RAB18, FKTN, FOXG1, BICD2,
TRIM8, DHCR24, ETFDH, KIF2A, NCAPD3, TUBG1, PNKP, LAGE3, LAMB1, ACTG1, SASS6, DIMT1, MACF1, POMGNT2, ASPM, MCPH1, VAC14, OSGEP, NEUROD2, PEX2, ARX, STXBP1, CASK, TBC1D20, WDR62,
ATP6V0A2, KCNA1, ETFB, POMGNT1, NUP107, NFIX, ATP6V1A, PIGP, POMT2, PIGQ, TBR1, TUBB2A, CNTNAP2, NSDHL, KIFBP, CCDC88A, TPRKB, DYNC1H1, ACTB, SCN2A, TCTN1, PIK3R2, SIK1, GNAO1, TUBB2B,
TP53RK, RXYLT1, ARHGAP31, PHGDH, RMND1, CIT, KIF14, COL4A1, PAFAH1B1, LAMC3, COPB2, TUBGCP6, RELN, ISCA1, TUBA1A, KNL1, OCLN, CRADD, CEP63, CEP135, ATR, PYCR2, STIL, CCBE1, CPAP,
SNAP29, LARGE1, ADAMTS3, DLST, B3GALNT2, FAT4, TAF13, SLC25A22, KIF5C, TMTC3, NDE1, PHC1, ANKLE2, CEP152, FLI1, NUP133, PSAT1, POMT1, CDKL5, DCHS1, ETFA, RAB3GAP2, KATNB1, TCTN2, ATP6V1E1,
CDK6, PEX10, B3GNT1

Gene list: Pachygyria
A congenital abnormality of the cerebral hemisphere chacterized by unusually thick gyrations (convolutions) of the cerebral cortex. (Human Phenotype Ontology, HP_0001302)
Link: https://www.disgenet.org/browser/0/1/0/C0266483
